Organism: Homo sapiens
Source: miEAA, NPInter mature

microRNAs (196):
hsa-miR-105-3p, hsa-miR-1184, hsa-miR-1205, hsa-miR-1224-3p, hsa-miR-1228-3p, hsa-miR-124-3p, hsa-miR-1244, hsa-miR-1245a, hsa-miR-1252-5p, hsa-miR-1253, hsa-miR-125a-3p, hsa-miR-126-3p, hsa-miR-1271-5p, hsa-miR-1272, hsa-miR-128-3p, hsa-miR-1283, hsa-miR-1284, hsa-miR-1306-3p, hsa-miR-130a-3p, hsa-miR-130b-3p, hsa-miR-1322, hsa-miR-138-2-3p, hsa-miR-139-3p, hsa-miR-140-3p, hsa-miR-143-3p,
hsa-miR-144-3p, hsa-miR-146a-3p, hsa-miR-146b-3p, hsa-miR-148a-3p, hsa-miR-148b-3p, hsa-miR-152-3p, hsa-miR-153-3p, hsa-miR-154-3p, hsa-miR-15a-3p, hsa-miR-15b-3p, hsa-miR-16-1-3p, hsa-miR-16-2-3p, hsa-miR-17-3p, hsa-miR-181b-5p, hsa-miR-181c-3p, hsa-miR-181d-5p, hsa-miR-182-3p, hsa-miR-1825, hsa-miR-183-3p, hsa-miR-186-3p, hsa-miR-18a-3p, hsa-miR-18b-3p, hsa-miR-191-3p, hsa-miR-192-3p, hsa-miR-194-5p,
hsa-miR-195-3p, hsa-miR-19a-3p, hsa-miR-19b-1-5p, hsa-miR-19b-2-5p, hsa-miR-20a-3p, hsa-miR-2113, hsa-miR-2115-3p, hsa-miR-215-5p, hsa-miR-217-5p, hsa-miR-219a-1-3p, hsa-miR-222-3p, hsa-miR-2276-3p, hsa-miR-23a-3p, hsa-miR-23b-3p, hsa-miR-23c, hsa-miR-25-3p, hsa-miR-27a-3p, hsa-miR-27b-3p, hsa-miR-300, hsa-miR-301a-3p, hsa-miR-301b-3p, hsa-miR-302b-3p, hsa-miR-302d-3p, hsa-miR-302f, hsa-miR-3065-3p,
hsa-miR-30a-3p, hsa-miR-30b-3p, hsa-miR-30c-1-3p, hsa-miR-30d-3p, hsa-miR-30e-3p, hsa-miR-3117-3p, hsa-miR-3120-3p, hsa-miR-3121-3p, hsa-miR-3123, hsa-miR-3125, hsa-miR-3131, hsa-miR-3133, hsa-miR-3137, hsa-miR-3159, hsa-miR-3163, hsa-miR-3166, hsa-miR-3169, hsa-miR-3171, hsa-miR-3180-3p, hsa-miR-3187-3p, hsa-miR-32-3p, hsa-miR-323a-3p, hsa-miR-335-3p, hsa-miR-338-3p, hsa-miR-340-3p,
hsa-miR-34a-3p, hsa-miR-34b-3p, hsa-miR-34c-3p, hsa-miR-362-3p, hsa-miR-363-3p, hsa-miR-3666, hsa-miR-367-3p, hsa-miR-369-3p, hsa-miR-374a-3p, hsa-miR-374b-3p, hsa-miR-374c-5p, hsa-miR-376c-3p, hsa-miR-381-3p, hsa-miR-4257, hsa-miR-4261, hsa-miR-4263, hsa-miR-4274, hsa-miR-4275, hsa-miR-4276, hsa-miR-4282, hsa-miR-4295, hsa-miR-4302, hsa-miR-4311, hsa-miR-4317, hsa-miR-4328,
hsa-miR-448, hsa-miR-449a, hsa-miR-449b-3p, hsa-miR-449c-3p, hsa-miR-450b-3p, hsa-miR-452-3p, hsa-miR-454-3p, hsa-miR-455-3p, hsa-miR-466, hsa-miR-4735-3p, hsa-miR-4782-3p, hsa-miR-491-3p, hsa-miR-494-3p, hsa-miR-495-3p, hsa-miR-497-3p, hsa-miR-499a-3p, hsa-miR-500a-3p, hsa-miR-500b-5p, hsa-miR-501-3p, hsa-miR-506-3p, hsa-miR-508-3p, hsa-miR-509-3-5p, hsa-miR-509-3p, hsa-miR-513a-3p, hsa-miR-518a-3p,
hsa-miR-519a-3p, hsa-miR-519b-3p, hsa-miR-519c-3p, hsa-miR-520d-3p, hsa-miR-524-3p, hsa-miR-527, hsa-miR-539-5p, hsa-miR-548a-5p, hsa-miR-548b-3p, hsa-miR-548c-3p, hsa-miR-548d-3p, hsa-miR-548g-3p, hsa-miR-548h-5p, hsa-miR-548s, hsa-miR-548t-5p, hsa-miR-548w, hsa-miR-548x-3p, hsa-miR-552-3p, hsa-miR-556-3p, hsa-miR-562, hsa-miR-568, hsa-miR-570-3p, hsa-miR-576-3p, hsa-miR-579-3p, hsa-miR-582-3p,
hsa-miR-584-5p, hsa-miR-588, hsa-miR-590-3p, hsa-miR-611, hsa-miR-617, hsa-miR-622, hsa-miR-624-3p, hsa-miR-641, hsa-miR-655-3p, hsa-miR-664a-3p, hsa-miR-6766-3p, hsa-miR-6807-3p, hsa-miR-7-1-3p, hsa-miR-7-2-3p, hsa-miR-802, hsa-miR-873-5p, hsa-miR-891b, hsa-miR-92a-1-5p, hsa-miR-92b-3p, hsa-miR-944, hsa-miR-96-3p

microRNA set: SATB1
